# PD241758

Organism: Homo sapiens
Source: Probes & Drugs

Targets (10):
- ADRA1A (adrenoceptor alpha 1A): biochemical pActivity 7.51
- ADRA1B (adrenoceptor alpha 1B): biochemical pActivity 7.51
- ADRA1D (adrenoceptor alpha 1D): biochemical pActivity 7.51
- ADRA2A (adrenoceptor alpha 2A): biochemical pActivity 5.38
- ADRA2B (adrenoceptor alpha 2B): biochemical pActivity 5.38
- ADRA2C (adrenoceptor alpha 2C): biochemical pActivity 5.38
- DRD1 (dopamine receptor D1): cellular pActivity 6.21
- DRD2 (dopamine receptor D2): cellular pActivity 6.6
- HTR1A (5-hydroxytryptamine receptor 1A): biochemical pActivity 9.74
- HTR2A (5-hydroxytryptamine receptor 2A): biochemical pActivity 7.13
